Organism: Homo sapiens
Source: Probes & Drugs

Targets (6):
- BRD2 (bromodomain containing 2): cellular pActivity 6.24
- BRD3 (bromodomain containing 3): cellular pActivity 5.52
- BRD4 (bromodomain containing 4): biochemical pActivity 6.8
- ELOB (elongin B): biochemical pActivity 5.6
- ELOC (elongin C): biochemical pActivity 5.6
- VHL (von Hippel-Lindau tumor suppressor): biochemical pActivity 5.6

Compound: PD142799
